# Eps, Pancreas

Organism: Mus musculus
Source: singleCellBase
Tissue: Pancreas

Markers, PMID 31160421 (2):
Hes6 Neurog3

Papers: Comprehensive single cell mRNA profiling reveals a detailed roadmap for pancreatic endocrinogenesis
